# 3-demethylubiquinol 3-O-methyltransferase activity

Organism: Mus musculus
Source: Gene Ontology annotations
Aspect: molecular function
Evidence codes: IBA biological aspect of ancestor; IEA electronic annotation; ISO sequence orthology; NAS non-traceable author statement

Catalysis of the reaction: a 3-demethylubiquinol + S-adenosyl-L-methionine = a ubiquinol + S-adenosyl-L-homocysteine + H+.

Genes annotated directly (1):
- Coq3 (coenzyme Q3 methyltransferase): enables, IEA; IBA; ISO; ISO (part of ubiquinone biosynthetic process) PMID:10419476

Complexes and other annotated entities (1):
- CoQ biosynthetic complex: enables, NAS PMID:28927698

Identifier: GO:0061542
Synonyms: 3-demethylubiquinol-n 3-O-methyltransferase activity
Parent terms: is a O-methyltransferase activity; is a S-adenosylmethionine-dependent methyltransferase activity
